# creatinine

Organism: Homo sapiens
Source: Harmonizome dataset GAD Gene-Disease Associations
Set type: disease
Association: gene-disease associations curated from genetic association studies
Measurement: genetic association by data aggregation from genome-wide association and other genetic association studies

Genes (90):
ACSS3, ADAM10, ADGRG6, AFG2B, ANK3, ASAP1, ATXN1, BCAS3, CA10, CACNA1C, CCT2, CDH6, CELF2, CNTN1, COL11A2, CPS1, CXCL13, DCC, DLGAP1, DNAH7, EFCAB11, EIF4G3, ELAVL4, ERC2, ESRRG,
FAM107B, FAM217A, FHIT, FMNL2, FOXO3, FRMD4A, FUT9, GABRB1, GATA3, GOLGA1, GPLD1, GRID2, GRM4, GRM7, HSDL2, IL21R, IPO11, ISG20, KCNH1, KDM5C, KIAA1549L, KIAA1958, KIF21B, MRPL48, MSRA,
MXRA7, MYO16, N4BP2L2, NAALADL2, NCAM1, NPAS3, NR5A2, NTNG2, OPCML, PCDH9, PHACTR1, PRKCH, PRKG1, PRR5L, PTPRD, RBFOX1, RNF220, RXRB, RYR3, SAR1A, SESN1, SH3GL2, SHANK2, SHROOM3, SLC14A2,
SLC22A2, SLC37A1, SLC6A13, SMYD2, SMYD3, SPATS2L, SPOCK1, STK3, SYT14, TNRC6B, TRIM4, WDR37, WDR72, ZDHHC20, ZNRF3
